Organism: Homo sapiens
Source: GTRD 20.06 (part 5 of 10)
Method: at least one ChIP-seq meta-cluster of the factor in the promoter, -1000 to +100 bp from the transcription start site

Bound genes, continued:
SNORD115-7, AK3, ENSG00000240197, MIR3167, MIR4524B, ENSG00000220267, GUK1, RAB14, CASKIN1, HOMER2, DQX1, ENSG00000236847, AL136090.1, ZPBP2, MAPK11, SLC1A5, LOC107986453, ENSG00000279835, ENSG00000279237, RASL11A, MTMR1, MAN1A2, ENSG00000255234, ENSG00000258881, ENSG00000274064,
MEOX1, ZNF253, TLR6, UCHL1-DT, ARHGDIA, TUBA3GP, TMEM97, TRIM6, AC243960.1, TUBB, BTRC, FUT9, ENSG00000266959, ENSG00000280852, SLC44A3, TSPYL4, ENSG00000271361, ANKRD45, SNORA78, GPS2, ENSG00000268723, NRSN2-AS1, ENSG00000232229, ABL1, SEC24C,
LILRB5, RGS14, ENSG00000254240, RNU6-1150P, PIERCE2, C1orf220, KRTCAP2, ENSG00000272981, SH2D5, AC091946.1, MYPN, WHAMM, ENSG00000250634, HAP1, KCTD16, LINC02691, SCAMP2, RNU6-797P, NAXEP1, ENSG00000258128, LHX4, GTF2H3, AL845311.1, ERMN, RNU6-918P,
AC008494.3, AC100781.1, CD53, TRA2B, KRABD4, BLOC1S6, CBX6, MADD, PPM1H, TUBBP1, PPP6R3, HMGXB3, AC016396.2, RPL29, BIVM, ACCS, LOC124900503, PDCD6IPP2, AC006159.2, PTPA, RAC3, MMP17, TECR, EIF3H, CCDC57,
AP001160.3, ZP3, SIRPD, AC008992.1, AC006115.1, SLC43A3, RNU6-781P, LOC283683, FHIP2B, SERPINE1, RPL13AP26, SLC49A3, CRCP, CYP2B6, ENSG00000225506, TMX1, ENSG00000248846, AC011389.2, ENSG00000267597, ENSG00000236281, PEX1, RNA5SP468, ENSG00000235489, ABCB4, MIPOL1,
IKBKG, LRWD1, AC100791.3, TCP10L, EDC3, NAT10, STOM, ENSG00000254610, LOC124904890, ENSG00000231534, ENSG00000264070, CCDC183, TBL3, NET1, PUS7, DKKL1, AC008555.3, WAPL, SDSL, SHBG, LOC124900375, WDR91, SH3BP1, NFE2L1, UNC50,
ANKFY1, NOMO1, FAM107B, LOC107985876, ENSG00000261423, AADAT, LINC01121, EDNRA, YBX1, ENSG00000225344, TBX4, CCNB1, KNSTRN, ACTL6B, FANCA, SFT2D2, ENSG00000274322, VPS13A, MIR493, ERBB3, TSPAN9, CACNA1B, ENSG00000281162, IFNAR2-IL10RB, CIAPIN1,
DHRS2, CEP41, MIR34C, HSPA4L, ENSG00000278860, AL354950.1, CDC37L1-DT, AC108449.1, LIPT2-AS1, RMC1, ENSG00000268364, ENSG00000225864, TMEM139, ACTB, LOC105370109, AC010974.1, ARL17A, TXLNA, MIR128-2, ENSG00000178882, UPF1, TAOK2, GTF2A2, HMGA2, ENSG00000265934,
AC091153.2, ZBTB49, ADRB1, NOP14, MIF4GD-DT, ENSG00000279628, ETV5, RNU2-13P, MIR3667HG, ASCL2, RN7SKP238, ENSG00000229947, ENSG00000249071, DYNLRB1, RPS7P11, MIR770, ENSG00000250603, AC097478.2, RPS4XP10, ENPP5, NTRK2, PIK3CD-AS2, IGHV3-30-2, PCDHGA9, CHP2,
ENSG00000283382, ZBTB40, ENSG00000256276, RPS21P5, ENSG00000280530, ENSG00000185168, AIDA, MIR1303, AC026191.1, ENSG00000238286, AP2M1, ENSG00000257060, CLDN6, GATAD2A, PHRF1, ATP2C1, C9orf47, ZNF581, FBXO7, DDRGK1, AL365255.1, JPH1, LINC01738, ENSG00000253535, ENSG00000226263,
C11orf40, ENSG00000213440, REG3G, WWOX, CXCL3, SHC2, ENSG00000213391, GIMAP3P, TIMELESS, ENSG00000229520, POLR1H, CXCR1, AC112176.1, ATXN2, ENSG00000267178, AC005256.1, KCNK3, C17orf113, DDIAS, ETAA1, DBR1, IFT25, MAZ, NELFA, RPSAP31,
ENSG00000259725, ENSG00000229201, ENSG00000274259, KIF7, SIGLEC16, GRN, AAR2, LINC01778, CASP4LP, OVOL2, ARHGAP11B-DT, KNCN, PGBD1, AC084125.4, ENSG00000272250, TMEM101, RN7SL559P, SNORD105, B3GAT2, RPSAP11, CCDC191, IL12A-AS1, KCNIP3, RCC1, MXD4,
AKTIP, TRIM47, ENSG00000274605, SDR16C5, ENSG00000230718, FCHSD1, SYTL2, ENSG00000240695, NLRP11, CCT4, DCP1B, IGLV4-60, UBE2W, ENSG00000270776, RPL23AP5, ENSG00000235151, SRD5A1, MTCYBP8, ENSG00000279717, SLC29A2, CHMP5, GLYAT, ATP5F1C, ENSG00000251078, HYDIN,
ENSG00000260887, ENSG00000235058, FAM43A, ASRGL1, AIP, DIS3, ZNF174, MIMT1, TMCO6, ENSG00000279904, ARHGAP40, PROK2, ATP10B, ENSG00000225931, HCG27, AC100872.2, KRT8, ATP6V1B1, SMIM36, TAOK3, PSORS1C1, VIPR1, UNC93A, ENSG00000255145, OGFOD3,
ENSG00000258376, TRMT11, LAMA1, PTF1A, ENSG00000236834, SSTR2, FCRL6, SGK3, XXYLT1-AS2, ENSG00000255085, CRYBG2, POFUT1, CISD1, ENSG00000235929, CASP1, SLC9B2, ENSG00000258402, AC090206.1, FXYD6, FKBP10, ENSG00000259279, STEAP1, KRT38, ALKBH8, PPP3R2,
AC099786.3, FER1L6, MAPKAPK5-AS1, EHD4, SNHG12, RPS7P8, SLC38A2, GREB1L, ENSG00000228175, SMG7-AS1, MOGS, ARFIP2, H2AZ1, AL392046.1, RNASE13, ENSG00000257989, LOC124907890, ZC3H12D, SP140L, PDE4B, PSTPIP1, DRAM2, LOC105376174, MKRN2, BLID,
NKX6-1, ENSG00000272896, ENSG00000218125, ENSG00000279453, RN7SL77P, FIBP, RN7SKP286, CRPPA-AS1, MT2A, HLA-F-AS1, ID4, ASAP2, ABCG2, MIR5087, ENSG00000273269, CEMIP2, OAZ2, AL031687.1, ENSG00000270705, MIR3912, EIF3E, APPBP2, ALG3, DOCK7-DT, ANKRD33B,
INSR, RTBDN-AS1, CHMP1A, IGHVIII-13-1, ZNF236-DT, KRTAP10-4, PLA2G4E-AS1, QPCTL, ENSG00000261882, FOXK1, MEIOC, METTL13, DDA1, DNAH9, SERAC1, LHFPL3, PLOD2, AL022157.1, ASXL3, KLHL10, LINC00682, SNED1, INSC, DUSP22, BFSP1,
ENSG00000255226, OSGIN1, PEX5L, PARLP2, PLEKHM1, GRM5P1, RPL17P36, PTRH1, AL162574.1, ENSG00000267740, ZDHHC11, ZNF33A, ATG16L2, TEKT1, PRRC2B, HDAC6, C5orf63, ENSG00000271022, TEX29, ENSG00000220660, AC092138.1, SLC71A1, LRRC72, AQP5, LRRC20,
AC092813.2, MGAT2, FAM168A, TRAJ58, TOM1, ENSG00000219222, G3BP2, MT-ND3, AL160004.1, AC079834.2, Z82202.1, GAB3, PLAC1, FABP5P3, B4GALNT1, LOC105379224, SLC44A1, GPRASP3, PFN1, TRIP13, JAKMIP3, GFER, MIR572, ENSG00000234758, VDAC2P4,
AP000911.1, PTDSS2, GRID2IP, PROX1-AS1, ARMC6, TRBJ2-7, DNAJB11, KHNYN, RPL17P45, RPL5P31, CDH15, LOC121627959, RRP9, MS4A6A, CEP20, ZNF354C, PKD1-AS1, CACNA1E, ISCU, SELENOT, NDUFA10, LINC02569, GXYLT1P5, ENSG00000242797, FAM43B,
ENSG00000261067, ENSG00000226540, CFAP97D1, DENND6A, EHBP1L1, RNF145, SLC25A42, ENSG00000232228, GBA1, BLACE, ENSG00000249141, Metazoa_SRP, AC007991.3, ENSG00000258805, FGF14, CEP170B, FEZF1, ENSG00000236208, MAJIN, MIR3929, TNS1, ZNF56P, AC106872.9, ENSG00000219329, SNTB2,
MIR6771, TPRG1L, LOC124901619, AFMID, SAXO6, ENSG00000229979, VIP, ENSG00000265690, GRIN2C, ENSG00000266904, VSX2, FKBP5, RARB, P4HA2, C1orf35, ENSG00000270330, AL049646.1, TP53I11, MDM4, ENSG00000244076, LRRC32, GNA15-DT, ENSG00000237970, RARS1, ENSG00000230024,
SNORD15B, QTRT1, POLR3GL, FBXL18, AP000350.5, EXOC4, NEDD8-MDP1, AMN, SYNE3-AS1, HTATIP2, ACOX1, LOC101927914, ENSG00000233825, RNA5SP258, ENSG00000258493, OPRL1, PDYN-AS1, GOLGA8M, MTA3, PAK1, PYCR3, CLLU1-AS1, AL359182.1, ENSG00000234355, NCBP2AS2,
SAMD3, RPTOR, ENSG00000277124, RNU6-272P, KREMEN2, ENSG00000271118, TCP11L1, ETNK2, RN7SL217P, ENSG00000269921, ROCK1P1, ENSG00000283270, CCDC7, ST6GALNAC3, ACLY, DVL3, AL683813.1, SQSTM1, NPAT, CLASP2, SNRK, ENSG00000226212, SESTD1, GGT5, CCDC93,
NECAB2, CNGA4, ROPN1, SLC25A6P1, P4HA1, GARIN5A, AC090539.1, MT-ND1, ENSG00000251187, ANG, ENSG00000262791, KDM6A, ENSG00000260285, LOC100422106, TCTN3, RNU6-147P, LYPLA1, RPL27, DCUN1D1, LINC02541, SPRN, ENSG00000251549, PKIG, DAB1-AS1, ENSG00000176043,
ENSG00000269019, ENSG00000281741, SLC14A2, SUCLG2-DT, ENSG00000278592, RAB4A-AS1, RTN2, GBA3, SLC2A11, AC114803.1, ENSG00000231162, ENSG00000232354, GBX2, SNX10, ENSG00000229358, AL359979.1, BATF, MIR4710, AC104389.2, SPATA22, RPS18P5, AC090164.2, RHBG, MRPS9-AS2, YARS2,
GRM2, KBTBD6-DT, ENSG00000235510, CAMK2B, LPAR5, DNMT3A, IFNGR1, RNA5SP482, ENSG00000281880, GCAT, ENSG00000256081, HOXC13, POU6F2, STX16, GPATCH1, SERPINA1, ENSG00000248996, LDHD, AC104695.3, GACAT1, ENSG00000279266, CYP24A1, SPECC1, EGR4, UXT-AS1,
ENSG00000278986, ENSG00000264300, AC008406.1, RPL34P22, GUCY2D, AC005580.1, ENSG00000267446, CCL28, RNA5SP530, ENSG00000272273, AC022196.1, ANKRD11, KRTAP3-2, ZNF771, LINC02559, DRAXIN, ZYX, WFS1, SIMC1, RPL14, EHD3, LARP7, PDP2, RGS19, LRRC24,
LNCOC1, GSS, ENSG00000237590, OASL, IGLV1-40, AC009486.1, GRIK5, DENND5B, ENSG00000226666, CCL11, AC068580.1, Z95624.1, ZUP1, HLCS, ACAD9, ZMYND19, ZNF273, RPL21P127, KCNQ5-AS1, CLIP3, MIR196A1, DPP6, PPP1CC, DIPK1C, LOC101926907,
PIGBOS1, ENSG00000260282, TSC22D1, ENSG00000236504, LPIN1, SYNJ2BP, ENSG00000179082, DOT1L, AL353052.2, EEF1D, IGLV1-47, ENSG00000251405, IGLV2-28, SLC1A2, AC009159.1, CHRM4, ROR2, LOC100419775, GRIA2, ACOX2, ENSG00000250393, RNU2-63P, TREM2, KLHL22, PEX16,
LINC03095, ARHGAP25, ENSG00000225969, NOS2P3, TRPC7, AC008763.1, PPP1R3E, AC012615.2, ENSG00000274884, DMRT1, ALDH1B1, ENSG00000274342, ENSG00000255872, LINC00642, ZNF624, PATE1, IGHVII-49-1, ENSG00000268080, SIGLEC12, CMC2, EPHA10, LINC02150, ENSG00000158482, AC125421.1, LOC128071543,
TRIML1, ENSG00000275646, CCDC39-AS1, ENSG00000242206, ENSG00000231770, AC012560.1, RAB4A, MYH9, SELPLG, ENSG00000260537, RNF135, SNCAIP, IGSF11, SNORC, EBF3, METTL21C, MECP2, CAAP1, RTN4R, KRABD2, FREM3, CTNNBIP1, RNU6-318P, METTL22, DYSF,
LMX1B, AC079305.3, LINC01411, AC100786.2, AL360012.1, RN7SKP129, CRTAP, RNA5SP418, ENSG00000229921, SYNPO, HYCC2, HEYL, AC109597.2, MYO15A, ENSG00000225053, LINC00028, RBMS2, TIMP2, AC026803.2, FADS6, LILRB3, ZSWIM3, NQO2-AS1, TMSB10, SPAG7,
TMSB4X, AL049569.1, ENSG00000272438, MED25, YAF2, CYP27A1, ENSG00000229590, IRAK1, ENSG00000274775, PRPF38A, SPRY4, POFUT3, ENSG00000261448, TRBV10-1, NAV2-AS4, LINC02028, LOC124900552, AC084809.1, AGFG1, APOBEC3H, OGFR, PRDM6-AS1, ENOX2, PDE6G, TMUB2,
ZNF658, SRL, B3GALT9, DDX19B, AGGF1, KRT18P64, PPP1R14B-AS1, AL732314.6, C1orf105, BTBD8, IGLL5, RN7SL850P, LOC101928254, TTLL1-AS1, GNB1-DT, SAR1B, FCAMR, ENSG00000229407, ENSG00000241622, PWWP3A, KCNA6, RFNG, RPS12, LINC01797, MIR670HG,
AP006219.1, SPIN4, BEST4, AC004147.5, ENSG00000270513, HBZ, PRORSD1P, IGLV9-49, BICRA, DKK1, AL031599.1, ENSG00000258017, AC111152.2, PSMA3-AS1, GFOD1, ENSG00000255198, MED14, ABCC9, ANKRD36BP2, ENSG00000225105, DOC2B, KLC1, AL356019.1, NT5C3B, RHOT1,
SCHLAP1, TRAP1, SCARF2, ENSG00000279565, ENSG00000251778, AC012339.1, LGI2, TSLIG1, PPIE, LOC101929270, ENPP2, ZNF516, ENSG00000223595, TRAJ56, AC135388.1, RXYLT1, ENSG00000224358, CYP4Z1, ENSG00000271666, AC005261.3, OR6V1, CHCT1, LOC100420116, PDPK1, DNAAF9,
ANKRD55, RPL19P11, TMEM145, ENSG00000241788, SHTN1, RGS1, ENSG00000279619, MINK1, MORN4, TMEM131L, CHRM1, EYA2-AS1, AC026787.1, NCR3LG1, TRMT61A, ANGEL2, C15orf40, MYO5A, NF1P5, TMEM38B, ZNF740, RBM38, NPAS3, AC010997.3, DVL1,
PAICS, ATP5F1E, ENSG00000279755, AC034232.2, PSD3, TMEM273, AC104072.1, UCA1, ENSG00000276470, NCOR1, ABCC10, LIN7A, VPS4B, AK9, AC064807.2, ENSG00000255291, MIR142HG, MIR96, SKIC3, FAM86B2, RPS27P22, SH3BGRL2, GNPTAB, SLC7A6OS, AL513211.1,
PRCC, ST7-AS2, SUOX, NEMP2, H1-8, ENSG00000242358, KLHL13, ENSG00000270443, ABCB6, AF279873.3, ENSG00000231188, AMBP, SMARCA5, ENSG00000225028, CDH4-AS1, PIAS1, MEIS2, TOR1B, NDN, KIF19, FYTTD1, LYSMD4, NPY5R, TUBE1, ENSG00000218730,
FTH1P6, ENSG00000271002, ZNF569, SRP68, TNFRSF13B, EPRS1, AGAP2-AS1, ENSG00000254816, AKAP3, AGBL3, ENSG00000262855, RNU1-74P, POLD4, ENSG00000250508, PRKAB1-AS1, RLN1, SYT10, MIR210HG, BTLA, ENSG00000187988, AL160291.1, ENSG00000261471, AC013553.4, CD101, ATP5MC2,
HADHA, IGHD1-1, AC026202.2, ENSG00000269514, LONRF1, SNX16, ENSG00000232121, ZBTB1, AC079031.1, ENSG00000213926, TMEM171, MAPKAPK2, SNORA84, AC022730.3, LINC02614, ENSG00000220745, MIRLET7I, MIR5691, SLC60A2, ENSG00000236643, ENSG00000271335, KRT31, ENSG00000253618, ENSG00000256633, AP005271.1,
DERL2, OR52U1P, MICOS13, SOX18, MIR4536-1, PDC-AS1, ZEB1-AS1, ENSG00000223725, ENSG00000220076, STAP2, AIFM1P1, SHQ1, RNF126, Z93241.1, STAG1, PLA2G15, HNRNPA1P49, ITIH5, SELENOV, AC078846.1, PGBD5, TNFRSF4, RNU6-1197P, PFKFB4, LYRM4,
SERPINB6, ENSG00000250538, SIGLEC10, INTS4P1, GIMAP7, AC020905.1, RPL37A-DT, ZNF367, ZNF408, C1QTNF9B, KIAA0087, MAN1A1, PCMTD2, AL589642.1, CYP4B1, TBC1D19, ENSG00000267014, PCGF3-AS1, FAM135A-AS1, ENSG00000280272, EARS2, CLDN23, PTPN1, CNOT10, NOCT,
ANGPTL7, HHLA1, PTRHD1, KCNK4-CATSPERZ, ENSG00000228360, ENSG00000215447, ZGRF1, RAB5IF, AP001046.1, HIC1, AC010761.6, RPS6KB2, TECPR2, SLC37A1, KCNA5, ATL3, MTCH1, HOXB-AS1, UBE2L3, CFAP20DC, PSMB7, CYFIP1, ENSG00000185960, ENSG00000271857, RPS6KA2-IT1,
PRDM10-DT, SECTM1, PLCXD1, LETMD1, IGHD4-17, ENSG00000244211, RAD54L, M6PR, KCNJ6, GLP1R, CEBPD, LOC124904154, SMARCAD1-DT, TMEM127, ZNF850, LAMTOR5, SPRED1, SLC17A8, ENSG00000226340, RPS13P4, AC025280.2, SYT9-AS1, SMARCD1, SMG1P5, PCOLCE-AS1,
BCL2L2-PABPN1, POU2F2, LYPD1, AF127936.1, TTF1, MYO1G, TADA1, AC015813.4, ULK2, POP1, EOLA2, VWA2, AC093904.1, RNU6-1260P, AC092811.1, PRR11, RNF32-DT, ENSG00000260211, RALA, PRKAR2A-AS1, RPL31P13, AJ003147.1, AL355537.1, AC022167.2, ATP5IF1,
LOC101929698, KIAA1614, CMARR, CAPN9, RN7SKP175, ARL15, CGB2, LINC01837, ENSG00000233216, SORBS2, RASSF8, SLC5A2, CDHR3, PTPRC, ENDOU, AP001972.4, AC020934.2, AC013652.2, SAXO2, TMPRSS4, ENSG00000280287, ENSG00000270672, ZFPM1, MRNIP-DT, FAM32A,
TINCR, ENSG00000257126, IGHV3-57, ABCA1, KCTD1, ENSG00000279296, CD37, RIPPLY2, SLC71A2, ENSG00000279393, PGAM1P5, PABPC1L, EFNB3, TRBV11-1, PTP4A1, OSM, NOC3L, TREX2, LRPPRC, PRCD, ENSG00000197943, MTURN, LMAN1, LEO1, ENSG00000269460,
JMJD7-PLA2G4B, RBM42, IFT140, TNFSF12-TNFSF13, KLHL1, STK40, KCNIP1-AS1, WNT11, FCHSD2, MCTS2, SPDYC, DNHD1, TDRD7, AL732292.2, LOC105371956, TIMCC, ATF6B, MSL3P1, PRR3, DGKZ, ARHGEF12, ENSG00000271028, SPAG16, NR2C2AP, TMEM132B,
PGM5, ENSG00000268049, HCLS1, RNU6-73P, AC022509.3, ENSG00000229999, CNN2, TRAJ35, LPO, CASZ1, ABTB3, AL138831.2, CDV3, AC090125.1, CACNG2, ENSG00000260714, RANBP1, OLIG2, XPNPEP1, ENSG00000234509, ANKRD39, SMIM10, ENSG00000236908, LINC00391, SPSB1,
OR7E8P, GAS2L3, HSP90B1, LOC101929297, LZTS3, XPOT, STK11IP, COLQ, HECW1, YWHAH, TPP2, LINC02391, ENSG00000237004, MT-TI, SPATA18, ENSG00000260352, PTPN9, AIFM2, ENSG00000279140, RNA5SP70, MIR4259, RNU6-327P, H1-3, CLDN16, OR2L13,
PET100, AC012613.2, ADGRG1, PLK3, RTL8A, RPL21P65, PRELP, ISLR2, RNU6-793P, CREB3L3, AC015819.2, JUNB, TTLL8, ROPN1B, WDR41, PPP1R18, NCOA2, LINC02563, ENSG00000257048, ENSG00000216663, GZF1, MANBA, ENSG00000244239, COPG1, MPST,
OTOS, BYSL, RNA5SP75, MIR6802, CD300LB, NLRP2, PSKH1, LDB1, TNK1, TH, AC011518.1, IQGAP3, ENSG00000232783, SP6, COPB1, PUDP, ELL, FIGN, PREP, CXXC4-AS1, ZNF845, TECTB, FBXL9P, STARD8, ENSG00000213483,
GUCY1A1, HIP1R, LINC02140, ENSG00000229857, RNU6-422P, SYTL3, IMMP1L, FAXC, PKD1P6, MORC1, ASB9, KCNQ1DN, NEURL1, TMEM242, TRAJ52, IGFL4, B3GALT4, LSM4, ENSG00000248290, SPCS2, MPRIP, ENSG00000253698, TLR10, FGF11, AC242426.3,
NDUFS8, PELI1, THBS4-AS1, PAPSS1, LINC00910, Y_RNA, AC005332.1, MIR6799, TAFA4, LOC100422274, TRAV12-3, APC2, NAE1, AP001198.2, JAML, HS1BP3, ZW10, CIDEA, COQ9, ENSG00000267142, ENSG00000225386, LAMTOR2, PRKCH, BRF2, MLF1,
SLC4A1AP, ERP27, SEMA3C, QKI, ENSG00000264431, PPP1R35, ENSG00000254363, CACNB3, ARNT, ENSG00000253817, SERPINB13, B4GALNT4, ZNF181, CNOT12, ENSG00000235786, ENSG00000279910, MIR5191, CDH6, ASF1A, AKAP7, WBP11, C9orf50, AHCTF1, ENSG00000227907, ATP11C,
SUV39H2, ZER1, AC120114.2, LOC391711, GUCD1, AC092608.1, LINC02361, ENSG00000250600, IER3IP1, ENSG00000268510, KLK6, IL17RC, RASA1, SPAG6, TRIM71, CYP3A51P, EML2-AS1, NCBP2, MIR3166, RPL37P20, H2BC6, ERI1, AC019118.2, ENSG00000260395, ACAP2,
CCR1, THEM4, EPAS1, MS4A18, ENSG00000264538, FMNL2, COL5A1, ENSG00000256627, FAM153A, TRAJ57, RNU6-511P, TAS1R3, DENND2D, MAP9, SOAT2, AFAP1, DLGAP1-AS6, AC104051.1, PIRAT1, ENSG00000258168, LOC124904640, LOC100420008, PRSS33, POLD3, AC073133.2,
CTNNA2, LOC100506444, ILKAP, ENSG00000278130, ADGRG2, EBP, OTOP2, FES, RN7SL615P, EN2, ALDH4A1, FBXW10B, ENSG00000244879, PCSK7, CDH2-AS1, ENSG00000281348, ZDHHC12, DSC3, RC3H1-DT, NOS3, MBD2, DACH1, ZNF554, CPSF1, C4BPA,
GALNT2, DPF1, IL7R, ENSG00000259953, AF038458.2, ENSG00000248543, GBX1, CLU, PIGH, C4orf33, FAR2P3, CAMP, LINC00652, ENSG00000277826, ENSG00000259068, ARPIN-AP3S2, AC010894.3, PAN3, TCOF1, TRIDDENT, NAPSA, LOC100996792, SLC30A4, GEN1, KREMEN1,
ARHGEF28, SPDL1, BCRP4, ATRX, EBAG9, HES6, AMER3, ENSG00000186831, CFAP221, LIME1, RN7SL646P, AC104002.3, PON1, SEC62, AL356310.1, FAAP20, ENSG00000224886, BPGM, TNFRSF11B, ENSG00000270024, SEC14L4, ENSG00000224162, CST5, AL031665.2, ENSG00000224071,
WDR37, LNPK, MIR3147HG, KLHL21, STAR, MTRF1L, RN7SL204P, ENSG00000214189, ENSG00000176007, RAPH1, LOC100129844, DPT, AC108482.1, ECT2, ENSG00000248245, HECTD3, SLC2A14, HS3ST3A1, UBQLN3, ENSG00000280194, C14orf39, ENSG00000231967, HIGD2A, KXD1, ENSG00000280225,
LOC100419572, ENSG00000278200, SPTLC1, VAMP7, FAM131C, AC018529.1, FBXW7, RAB6C, CAPNS1, HBM, NHEJ1, NUP155, UBE2L6, MIAT, AC090099.1, AC114730.1, LMNTD2-AS1, ENSG00000251431, C4orf36, TDRP, AC013726.1, AL592301.1, GAB2, ROR1-AS1, MIR6127,
FLJ38576, ENSG00000265818, MRPS28, CCDC106, STAG2, RNVU1-6, ENSG00000269038, RGL3, ENSG00000260944, SLC38A4-AS1, MATN2, CCDC137P1, HIRIP3, ENSG00000235121, ENSG00000234678, PHF14, PANK3, THAP12P10, PHLDA3, AACS, ENSG00000146147, CPAP, SMAD7, TRIAP1, AC011524.2,
TM9SF3, ENSG00000276609, OPRM1, MICALL2, NKD1, OR8S21P, MRPL42, ENSG00000257341, CYP11A1, AC079174.1, NSD2, SLC26A8, ENSG00000267046, ABCA7, OR10A3, AC079015.1, PACRG-AS3, ABHD12B, PHC3, ENSG00000255838, LOC105372441, WNK4, DERA, RDH5, MYH15,
DENND5A, HSF4, RNA5SP430, SIAH1, MYBPHL, FCSK, CDC42SE1, CDCA7, TRAJ45, RABL3, ATP6V1G1P4, NAGPA, ERLIN1, AC019193.3, PEX7, ENSG00000280211, MIR31HG, MOK, PITPNM2, MT1G, CRB3, IDUA, VPS13D, LINC02002, DROSHA,
ARMC10, ZNF81, ATP2B4, LINC01833, RHBDL1, RPAP3, SNORA70, PIGG, NPR1, GRID1, ENSG00000242267, ENSG00000227295, DIPK1B, RNF181, MIR9-1, ENSG00000275871, ENSG00000235366, CD55, SH2D6, CHD7, NAA30, DCTPP1, COX4I1, SLC4A1, MIR3935,
CRTC3, REEP3, AC004263.1, CPSF3, CD302, NBPF25P, GTF2A1, DAAM1, ZNF518A, LINC01606, GCLC-AS1, ENSG00000168746, TSGA10, EPS8L2, PAK6-AS1, ENSG00000179342, SLC16A13, SUGT1, CCDC77, ENSG00000227634, SLC35A3, ENSG00000267325, 5S_rRNA, CENPS, PSMB9,
KCND2, RNU12, ENSG00000252139, ENSG00000225194, ENSG00000266955, RPS27AP4, ENSG00000224425, KCNT2, AC098934.4, CTNNA1-AS1, FAM193A, ENSG00000259863, LOC100419912, CFL2, EXT2, CAMK1D, CFAP97, DNAJC22, SLC9A3P3, SNAPC5, RBM47-AS1, FOXL2, RNF103-CHMP3, ENSG00000272381, NRG3,
PNKP, AC109927.2, C6orf136, AP3B2, ENSG00000258325, FBXO36, TSPY26P, DNAJC18, LINC02571, LRMDA, ENSG00000259084, UBAP1, CDKN3, AC092171.2, ENSG00000232098, TMEM183AP1, HAGHL, DCLK1, AC131956.1, FLII, IGLV7-46, RMND5A, APLNR, NOA1, STAT5A,
CREG1, CYB5R3, NSG2, IFT38, ENSG00000260188, ATP6V1G1, LCT, ALX3, FBXO32, HSPA2-AS1, HERC6, Z97989.1, ADAMTS10, KIN, ZNF550, ATP5MF, CSPP1, ENSG00000272442, MYSM1, AC009686.2, ESRRB, YME1L1P2, SH3KBP1, RNH1, AC016229.2,
TIMM13, LOC389199, ENSG00000198106, SYN3, ENSG00000273047, FSD1, RBM15, LOC105372066, RETREG2, TRIM59, SLC6A11, COL6A1, AC092803.1, CSRNP3, SLC68A1, ENSG00000268804, LOC110467522, TMBIM6, PKD1L1, MARK2P19, LINC01762, NXPH1, NFE2L1-DT, P4HB, ATF2,
ST8SIA1, ENSG00000283625, C11orf21, ZFP28, BLNK, BACC1, ADD3, CAVIN3, SDR42E2, LHFPL2, MDC1, TMEM220-AS1, RNA5SP391, ENSG00000228055, ENSG00000226200, RN7SL116P, AL137060.3, ENSG00000269303, NGFR, ENSG00000272663, HFM1, DCLK3, MLST8, RERG, AC093627.1,
ENSG00000273796, ZMYM4, NFATC3, MXI1, FUS, MCAT, ZBTB17, ENSG00000264801, EDN2, AL121790.2, MIR182, VEGFC, AC092535.4, LOC101929073, TRPC5, ENSG00000280367, PODNL1, LOC124900472, RN7SL73P, OPRK1, AC008592.2, IL10RB, RUNDC3A, SYS1, LAMB3,
RN7SL91P, BICD1, MEF2A, KLHL12, UNC45A, LOC105371762, MUS81, TLCD5, F7, FOXD4L5, UBA2, ADH5, AARS2, ITIH1, SLC19A1, AC009505.1, TPCN1, ENSG00000266891, ENSG00000228459, LINC03041, TPRKB, SMAD1, TMEM14B, MIR4672, CEP112,
AP002856.1, ENSG00000245694, LINC02444, TRBJ1-4, ENSG00000261761, CIBAR1-DT, ENSG00000235010, TMEM18-DT, NUP54, AC015813.1, GLT8D2, AC023403.1, ATG7, TRMT5, POLR1A, HYAL3, TUBB8, TRMO, SERBP1, NCOR2, ABCD4, ARL5A, RAB27A, IL34, SMIM10L1,
ENSG00000279721, WAS, TM4SF20, ENSG00000226121, GS1-24F4.2, LINC01276, AP003555.1, TACR2, AC016027.1, CTNND1, ECRG4, LINC02755, ENSG00000259703, SOX30, SRCIN1, SMCO4, C2CD4D, H3P11, AL109945.1, BAG5, SRCAP-AS1, MIR425, SLC35A1, TMEM184B-AS1, LINC01893,
EGF, CCDC8, FABP12P1, DHODH, ENSG00000203761, FUT4, ENSG00000259650, FAM174B, ENSG00000223768, TATDN3, AF186192.3, ZDHHC17, ENSG00000232887, ENSG00000120709, AC010551.2, CCL2, ENSG00000253120, TPM3, RGS7, SERGEF, SERPINF1, LOC101928446, PHF19, IGHV3-22, CENPU,
GALE, AFG2A, CYP4Z2P, ARFGEF3, ENSG00000258273, EYA1, KDELR2, FGFR1, GON4L, ENSG00000230866, MIR551B, ENSG00000261202, METTL15, ZNF747-DT, ENSG00000279700, ENSG00000233665, DNMBP, MFAP2, RN7SL76P, FAM86KP, LINC02179, PARP8, RGP1, AC127024.4, NEBL,
ZNF436, LOC105372058, UTF1, OR12D3, SNORA48, PXYLP1, EGLN3, RBP4, SLC13A3, AC147067.2, ENSG00000235371, TP53TG1, MIR4429, ROM1, ENSG00000233720, KIF5C, RPL5P3, ENSG00000234311, MPZL1, AL355075.3, ZNF718, MTMR9, PSMD7-DT, AL133299.1, ENSG00000257139,
RAP2C, CDKL3, LINC01487, MBL1P, ENSG00000215878, NDUFA7, ENSG00000248647, RNU7-74P, PPM1N, MTCO2P33, RNU5B-1, ENSG00000254812, CNNM4, AC244100.4, TOMM20, B4GALT1-AS1, TRBJ2-6, STX10, ZNF391, ENSG00000258197, ITGA8, FAM107A, MOB1A, PLEKHA1, FOXN3-AS1,
H4C3, EFEMP2, ENSG00000250264, KANSL1-AS1, GRB14, ENSG00000257477, UTS2R, TAGLN, ENSG00000184055, TICAM1, ENSG00000213881, PRSS27, LRP2, GPR101, WDR87BP, ALDH3A2, ENSG00000254105, AC106894.1, MIR527, OIP5, GUSBP11, AIF1, AL139099.4, ENSG00000280363, LSM12,
GPM6A, PCDHGA2, AP001922.2, ENSG00000234062, FGF13-AS1, AC010271.2, PAEP, DUS4L, ARNT2, TDH-AS1, SPMIP4, CFAP418, OR7E99P, TMEM39A, SUCLA2, COX16, DNAJC7, MRPL49, FGF21, ENSG00000249599, AC005288.1, MIR548AL, C1QTNF12, TRBV24-1, MIR335,
AMZ2P1, LOC124902013, LINC02524, ENSG00000228506, MTND6P15, AC005523.1, RPS18P11, ERCC6, AC006033.2, ENSG00000267261, CDCA7L, FBLN5, FHL1, SLC4A8, TRBV7-6, ARSG, MIR6860, ART5, LOC100506224, P4HA3-AS1, ANXA7, FSTL5, TMEM98, WDR45, MGLL,
LRIT1, MELTF-AS1, KRT83, RN7SL736P, RARA, LOC124902453, LOC100507053, ARHGEF3, ENSG00000228737, MYO15B, NBPF3, RBP1, LINC01206, ZFYVE26, FUT1, DIP2C-AS2, ENSG00000228432, HMX3, MRM3, MAN1B1-DT, TOMM40, RNA5SP126, ING2, PLXNB3, ETV1,
GNB1, MYDGF, ENSG00000256769, ZBTB32, ENSG00000269622, ENSG00000227432, LOC124900339, SETDB1, ENSG00000240006, ALPK1, MYO3B-AS1, ENSG00000259522, BCL2L12P1, ENSG00000257800, NPFFR1, MT-TE, SASS6, KLHL28, PTPRZ1, ENSG00000278582, SOCS3, AC244517.11, SLC16A9, PAK2, AC106739.1,
CWC27, MCHR2, SCAI, LSM14B, ENSG00000245526, TAMALIN, ENSG00000224807, RAB40A, CAP2P1, ENSG00000204003, CYP27B1, DDX51, PPP1R14A, CSNK1G1, TRBV10-3, TFB1M, MARCHF6, KRTAP10-6, FERMT1, AP1B1P1, XPNPEP3, TTC14-DT, ENSG00000238021, AC006213.2, ENSG00000205879,
ENSG00000229559, AC011747.2, ENSG00000225407, ENSG00000226355, IGLV11-55, HOXC13-AS, GPR176, PRKDC, RGS6, POMZP3, ENSG00000257404, ENSG00000247844, AGL, PRMT6, ENSG00000281937, NR1H2, DPP10, ITPRID2, ENSG00000258018, RNA5SP496, ENSG00000232983, ITSN1, ENSG00000254064, MTUS1-DT, EML3,
ENSG00000258465, PDLIM5, PSAP, CDH26, MIR3180-4, ENSG00000227508, MFSD2B, DLGAP2-AS1, ENSG00000225302, TMX2-CTNND1, ENSG00000188280, ENSG00000236731, ENSG00000245281, SLC49A4, ENSG00000230459, RNF6, ENSG00000235424, RNU6-928P, P3H4, PLOD3, RNF138, MARK2, ENSG00000200243, FAM86C2P, ENSG00000231362,
SLC2A10, AC005837.4, ENSG00000254607, DNAJC6, SULT1C2, PEX10, TMEM202, ENSG00000213160, ENSG00000278887, MIR6744, YTHDC2, STIM1, ADD3-AS1, HSPA4, CEBPB-AS1, CILK1, TEX44, LINC01022, F11, ENSG00000271498, ZNF532, ENSG00000253455, SNX10-AS1, ENSG00000267228, CNTNAP3C,
COLEC12, ENSG00000227540, CALML4, NMD3, SAMSN1, SLC60A2-DT, MIF4GD, AL033381.1, UBIAD1, MAHAC, RAB11B-AS1, FBXO44, DNAJC9-AS1, RPL10P1, ZFP91, IGHG1, GRK6, DDN-AS1, ENSG00000236382, SURF4, ENSG00000268751, CIC, RPS20P28, DOCK9, MUC1,
CDKL2, TSPOAP1-AS1, CGRRF1, THOP1, ENSG00000272617, PANK4, GAPDH, NUFIP1, VEPH1, ENSG00000276538, NOD1, MYO3A, SOX2, ENSG00000219993, DNAI4, AC087565.1, ALDH1A1, WDR43, TOP3B, ENSG00000261611, SLU7, HCFC1, MIR3124, ATP6V0D1, TXNRD3,
SMIM15, LOC124907880, ENSG00000254893, ACTR1B, KRI1, ENSG00000278330, MATK, PEBP4, CYP4F2, MTLN, PTGES2, FZD5, TASOR2, B4GALT1, PLEKHF2, CNFN, KBTBD11-OT1, ADM, RHOBTB2-AS1, ADAMTS3, ENSG00000279369, NCR2, MYH11, DBX2, AL713866.1,
ENSG00000283117, MINDY4, PRPF3, SPG21, SLC17A7, RAD51, SPR, AL359649.1, HUS1, TXNL1P1, PAX3, AL355472.3, ENSG00000226013, AC005546.1, NANP, DRC8, ENSG00000279940, TRIM24, ENSG00000236907, AC124784.1, HSPA13, ENSG00000272562, ENSG00000234515, HNRNPDL, BX322234.2,
AC244517.7, ENSG00000253798, RIN1, RAB43, LINC02440, PNKD, ZNF286B, CPLANE2, AC009779.5, NAF1, KNDC1, TSLP, LINC02633, FLRT2-AS1, DUX4L37, SPN, LRRC47, LOC101928380, KRT4, GALNT14, AL139246.5, TRHDE, ENSG00000253049, SEC61G-DT, TMCO4,
AC023794.5, SAT1, MOCOS, AC078880.2, OSR2, ASXL1, GRIN2D, COL6A5, LEMD1, SEMA4D, SNORA63C, METTL2B, IPO4, SLC4A10, ARPC4-TTLL3, ZNF692, ZNF252P-AS1, VPS26C, ASB15, MIR6815, ENSG00000243831, PNPLA2, UGT3A1, ZNF134, ENSG00000279602,
ALKAL2, CCNP, TPST1, RAB26, PLAT, AC009041.4, RAET1E, COX4I1P2, LIAT1, NUDT14, DLK1, ENSG00000264193, AP000755.2, ENSG00000258487, S100A16, CPED1, LOC390251, TRBJ1-2, LCN9, AC107373.2, DDX5, PHF12, EDEM1, HOXA11-AS, SOD1P2,
ENSG00000265897, EID1, ADAM11, ADAM2, ZFP3, PIR, TBC1D15, MIR191, PGAP1, UNC93B8, HDIP1, TAF4B, PRUNE1, AL136985.2, RBPMS-AS1, EML1, LERFS, FAM131B, TUBB6, PTPN6, EPHA6, ZFHX3-AS1, SLC24A1, CDK13, ORC6,
ENSG00000226148, PNP, AC009063.1, PHACTR4, AC091271.1, PCDH12, IQCN, MRPL40P1, ENSG00000260991, B3GNT4, ZC2HC1C, IL1R2, BICRA-AS2, F2RL1, LTA, RPL18P13, ENSG00000231840, RHOBTB2, ENO1P1, THOC3, CDK16, AL442128.2, NMNAT1, FLYWCH2, DEPDC7,
RALYL, AP001469.1, SLC7A11, ENSG00000236442, RNASEH2B, GCC1, AC243571.2, RNY4, TRBV10-2, ENSG00000248755, ENSG00000228184, C1QTNF4, ENSG00000232406, CHAC1, SYT17, AC006960.2, GOLGA7B-DT, PHOSPHO2, ENSG00000282206, PTTG1IP, MIPEPP3, CMA1, POMC, MIR4706, PFKFB3,
CLMB, BNC1, LARP6, DTX1, ENSG00000267332, C5orf15, AL121820.2, MEP1A, CHRM3-AS1, ENSG00000213761, WDR82, BEGAIN, CFAP184, ENSG00000226790, ANTXR2, BTBD1, ENSG00000230121, DBF4, PHOX2A, WT1-AS, GAD1, NRL, ANKRD53, KIF5A, ENSG00000249421,
CDIP1, DLG1-AS1, NXPH2, GOLM1, AL136141.1, ZPBP, FUNDC2, RIIAD1, TMEM167B, AQP10, RPL41, RMP24, AC011497.1, CAMK2A, ISLR2-AS1, ENSG00000276949, NEURL1B, RALGAPA2, PFKP-DT, AKAP1, PCARE, EP300-AS1, GALNT3, ZNF143-AS1, DHH-AS1,
C3orf36, YAE1, ZNF630, BCAN-AS2, IRX2, ENSG00000277324, PINLYP, LINC01605, IL3, SEC14L3, OR2K2, LAG3, ENSG00000201600, HIPK1-AS1, TUBBP6, AL449266.1, RNF213-AS1, DLL4, MUSK, PLXNA1, NPY1R, MMP16, PSMB8, APLF, ANKRD19P,
ENSG00000255892, OXSM, TRAJ26, ENSG00000271200, PRKD2, MYO5B, CEP95, AC008608.2, DNPEP-AS1, CD5L, ENSG00000260081, ENSG00000228015, RNU6-833P, APTX, KRT6C, AP000894.4, FCGR2A, ENSG00000280453, ENSG00000256028, MRPS18A, ENSG00000236474, ARMH1, CD274, ENSG00000247381, MCTS1,
ENSG00000273217, SNORD115-20, LINC02387, LINC01637, WDR59, NSFL1C, AGPAT3, FOXI3, TRIM6-TRIM34, ARFGEF1-DT, BAG1, ENSG00000279447, ENSG00000248878, RPL22L1, RNU2-33P, CDKL5, ARID3C, CT66, PPP1R13L, AC005901.1, SRA1, CIMIP5, ENSG00000125385, RABGEF1P1, ENSG00000267778,
LOC101927511, PCDHGA5, ERICH3, DNM1, SMIM2-AS1, ENSG00000269761, ENSG00000267287, ENSG00000259236, ABCC5, AC009041.3, LINC02889, PIEZO2, ENSG00000230185, RIOK3, GRIK4, HYPK, TSEN2, ACD, KRT7, ENSG00000270578, GPR17, OR9Q2, ENSG00000280202, ENSG00000255508, AFM,
ENSG00000233683, DCLRE1B, NR1H4, ZNF281, BDNF, ANO9, SPATA33, ZNF790-AS1, RNU6-754P, ST6GALNAC4, KCNQ2, TEX41, HINT3, DHX33, GCNT1, PHACTR1, P2RY6, ACSM2A, LINC00619, SELENOM, EXOC5P1, JPX, AFG3L2, DNAJB12, LOC107986768

Factor: SUZ12 (SUZ12 polycomb repressive complex 2 subunit)
